# Frontotemporal dementia with motor neuron disease ORPHA:275872

Organism: Homo sapiens
Source: Enrichr library Orphanet Augmented 2021
Set type: genes associated with a disease
Resource: http://www.orphadata.org/

Genes (107):
AHCY, AHSA1, ATAD3A, ATIC, ATP5F1B, BANF1, BCL2L12, BYSL, C1QBP, C9orf72, CCDC137, CCDC47, CCDC86, CCT8, CHCHD10, CLUH, CYC1, DDX54, EIF3B, EIF4G1, EIF4H, EIF5A, ELAC2, ERAL1, FTSJ3,
FUS, GANAB, GAR1, GARS1, GORASP2, HNRNPAB, HNRNPL, HNRNPM, HSP90AB1, HSPA5, HSPA9, IARS2, IFRD2, IMMT, IPO4, KARS1, KHDRBS1, KHSRP, LRRC59, MDH2, METTL13, MRPL12, MRPS2, NIPA2, NME2,
NOB1, NOC2L, NOP2, NSUN2, NUDC, PA2G4, PDAP1, PDIA3, PDIA6, PES1, POLDIP2, PPIA, PPM1G, PRMT5, PRPF19, PSMB2, PSMB4, PSMB7, PSMC2, PSMC3, PSMC5, PSMD11, PSMD3, PSME3, PTBP1,
PTGES3, RAN, RCC1L, RNF26, RPL8, RPN2, RRS1, SEC61A1, SEPHS2, SF3B2, SF3B4, SLC25A5, SMPD4, SNRPB, SQSTM1, SRP68, SRRT, SSRP1, STIP1, STOML2, SURF4, TAF15, TARDBP, TBK1, TMED9,
TSLIG3A, TUFM, USP14, VARS1, VCP, WDR5, YKT6
